Gene list: premenstrual
Species: Homo sapiens
Database: Harmonizome dataset GeneRIF Biological Term Annotations
Set type: biological term
Association: gene-biological term associations from literature-supported statements describing functions of genes
Measurement: association by literature curation

Genes (16):
ADIPOQ, BDNF, COMT, ESR1, ESR2, GABRA4, HTR1A, IGF1, IL6, LEP, LGALS7, MAOA, SLC6A4, SRD5A1, TFAP2B, TPH1
